microRNA set: regulation of endothelial cell chemotaxis to fibroblast growth factor (GO:2000544)
Species: Homo sapiens
Database: miEAA, GO Annotations indirect mature

microRNAs (128):
hsa-miR-302d-5p hsa-miR-15b-5p hsa-miR-152-3p hsa-miR-1468-3p hsa-miR-503-5p hsa-miR-376b-3p hsa-miR-195-3p hsa-miR-1284 hsa-miR-15a-5p hsa-miR-1976 hsa-miR-6074 hsa-miR-326 hsa-miR-181c-3p hsa-miR-4524b-5p hsa-miR-6739-5p hsa-miR-607 hsa-miR-199a-3p hsa-miR-3935 hsa-miR-5589-3p hsa-miR-155-5p hsa-miR-6838-5p hsa-miR-4310 hsa-miR-3153 hsa-miR-6853-3p hsa-miR-124-3p
hsa-miR-497-5p hsa-miR-1206 hsa-miR-6728-3p hsa-miR-1295b-5p hsa-miR-526b-5p hsa-miR-577 hsa-miR-7109-3p hsa-miR-4659a-3p hsa-miR-936 hsa-miR-3122 hsa-miR-892c-5p hsa-miR-3529-3p hsa-miR-101-3p hsa-miR-600 hsa-miR-132-3p hsa-miR-186-3p hsa-miR-887-5p hsa-miR-5695 hsa-miR-367-3p hsa-miR-646 hsa-miR-1912-3p hsa-miR-107 hsa-miR-130b-5p hsa-miR-144-3p hsa-miR-6877-3p
hsa-miR-376a-3p hsa-miR-548p hsa-miR-5697 hsa-miR-451b hsa-miR-152-5p hsa-miR-545-3p hsa-miR-6831-5p hsa-miR-6513-5p hsa-miR-6819-3p hsa-miR-4513 hsa-miR-195-5p hsa-miR-196a-3p hsa-miR-1305 hsa-miR-4668-5p hsa-miR-199b-3p hsa-miR-192-5p hsa-miR-103a-3p hsa-miR-589-3p hsa-miR-500b-3p hsa-miR-506-5p hsa-miR-4773 hsa-miR-3148 hsa-miR-6504-3p hsa-miR-4659b-3p hsa-miR-3686
hsa-miR-6855-3p hsa-miR-222-5p hsa-miR-302b-5p hsa-miR-2278 hsa-miR-4524a-5p hsa-miR-25-3p hsa-miR-7-2-3p hsa-miR-627-3p hsa-miR-4291 hsa-miR-4753-3p hsa-miR-4643 hsa-miR-4789-3p hsa-miR-363-3p hsa-miR-6069 hsa-miR-4670-3p hsa-miR-466 hsa-miR-943 hsa-miR-5003-3p hsa-miR-548c-3p hsa-miR-3671 hsa-miR-562 hsa-miR-186-5p hsa-miR-32-5p hsa-miR-450a-1-3p hsa-miR-26b-3p
hsa-miR-335-5p hsa-miR-4439 hsa-miR-3913-5p hsa-miR-6733-5p hsa-miR-708-3p hsa-miR-7-5p hsa-miR-3136-5p hsa-miR-3129-5p hsa-miR-205-3p hsa-miR-140-5p hsa-miR-6857-3p hsa-miR-92a-3p hsa-miR-92b-3p hsa-miR-7-1-3p hsa-miR-4729 hsa-miR-5688 hsa-miR-302a-5p hsa-miR-3691-3p hsa-miR-3927-3p hsa-miR-215-5p hsa-miR-582-5p hsa-miR-1276 hsa-miR-203a-3p hsa-miR-424-5p hsa-miR-495-3p
hsa-miR-16-5p hsa-miR-7157-5p hsa-miR-759
